Organism: Macaca mulatta
Source: Gene Ontology annotations
Aspect: molecular function
Evidence codes: IBA biological aspect of ancestor; IEA electronic annotation

Genes annotated directly (3):
- ATP6V0A2: enables, IBA
- CLPP (caseinolytic mitochondrial matrix peptidase proteolytic subunit): enables, IBA
- TCIRG1: enables, IBA

Genes annotated directly: enables, IEA (56):
- A0A1D5QUK8
- A0A1D5R8D2
- A0A5F8APL3
- ABCA1 (ATP binding cassette subfamily A member 1)
- ALDOB (aldolase, fructose-bisphosphate B)
- ANK1 (ankyrin 1)
- AR (androgen receptor)
- ATP1B1
- ATP1B2
- ATP1B3
- ATP6V1E1
- ATP6V1G1
- ATP6V1G3
- BRSK2 (BR serine/threonine kinase 2)
- DBNDD2 (dysbindin domain containing 2)
- DERL1 (derlin 1)
- DNAJB1 (DnaJ heat shock protein family (Hsp40) member B1)
- DNAJC10 (DnaJ heat shock protein family (Hsp40) member C10)
- ESR1 (estrogen receptor 1)
- EZR (ezrin)
- FBL (fibrillarin)
- FXYD4 (FXYD domain containing ion transport regulator 4)
- LCK (LCK proto-oncogene, Src family tyrosine kinase)
- LOC716654 (torsin A interacting protein 2)
- NCSTN (nicastrin)
- NKAIN1
- NKD2 (NKD inhibitor of WNT signaling pathway 2)
- NOP58 (NOP58 ribonucleoprotein)
- NR1H2 (nuclear receptor subfamily 1 group H member 2)
- NUFIP1 (nuclear FMR1 interacting protein 1)
- PDE4D (phosphodiesterase 4D)
- PGR (progesterone receptor)
- PIH1D1 (PIH1 domain containing 1)
- PPP3CA (protein phosphatase 3 catalytic subunit alpha)
- PSEN1 (presenilin 1)
- PTPN3 (protein tyrosine phosphatase non-receptor type 3)
- RALA (RAS like proto-oncogene A)
- RALB (RAS like proto-oncogene B)
- RDX (radixin)
- RUVBL1
- SLC26A9 (solute carrier family 26 member 9)
- SLC2A13 (solute carrier family 2 member 13)
- SNU13 (small nuclear ribonucleoprotein 13)
- SNX10 (sorting nexin 10)
- SVIP (small VCP interacting protein)
- SYVN1 (synoviolin 1)
- TMEM106B (transmembrane protein 106B)
- TMTC4 (transmembrane O-mannosyltransferase targeting cadherins 4)
- TOR1AIP1 (torsin 1A interacting protein 1)
- TRPC1 (transient receptor potential cation channel subfamily C member 1)
- UBXN1 (UBX domain protein 1)
- UBXN6 (UBX domain protein 6)
- USP25 (ubiquitin specific peptidase 25)
- VCPKMT (valosin containing protein lysine methyltransferase)
- WFS1 (wolframin ER transmembrane glycoprotein)
- ZNHIT6 (zinc finger HIT-type containing 6)

Genes annotated directly: enables, IBA; IEA (4):
ATP6V0A4, ATP6V0A1, PEX26, ATP5IF1

GO term: ATPase binding
Binding to an ATPase, any enzyme that catalyzes the hydrolysis of ATP.
Identifier: GO:0051117
Parent terms: is a enzyme binding
